ADNP2 (Homo sapiens): relations recorded in curated interaction databases

ADNP2 interacts with ADNP (BioGRID) [PMID 24981860]; AHDC1 (BioGRID) [PMID 24981860]; BRD2 (BioGRID) [PMID 31753913]; BTG3 (IntAct) [PMID 35914814]; CBX1 (IntAct/BioGRID) [PMID 21888893, 24981860, 26496610, 27705803, 33961781, 35271311]; CBX3 (IntAct/BioGRID) [PMID 21888893, 27705803, 32296183, 33961781, 34079125]; CBX5 (BioGRID) [PMID 21888893, 33961781]; CHAF1A (BioGRID) [PMID 24981860]; CHAF1B (BioGRID) [PMID 24981860]; CHAMP1 (BioGRID) [PMID 24981860]; CHD4 (BioGRID) [PMID 32744500, 33283408, 33961781]; CHD5 (BioGRID) [PMID 33961781]; DSN1 (BioGRID) [PMID 24981860]; EHMT2 (BioGRID) [PMID 33961781]; ELAVL1 (BioGRID) [PMID 19322201]; FBXO38 (BioGRID) [PMID 30804394]; FTL (BioGRID) [PMID 33961781]; GALNT9 (BioGRID) [PMID 33961781]; GATA4 (BioGRID) [PMID 35182466]; GDPGP1 (BioGRID) [PMID 33961781]; GLI4 (BioGRID) [PMID 33961781]; H3-3A (BioGRID) [PMID 36089195]; H3-3B (BioGRID) [PMID 36089195]; H3C1 (BioGRID) [PMID 36089195]; H3C10 (BioGRID) [PMID 36089195].
ADNP2 interacts with H3C11 (BioGRID) [PMID 36089195]; H3C12 (BioGRID) [PMID 36089195]; H3C2 (BioGRID) [PMID 36089195]; H3C3 (BioGRID) [PMID 36089195]; H3C4 (BioGRID) [PMID 36089195]; H3C6 (BioGRID) [PMID 36089195]; H3C7 (BioGRID) [PMID 36089195]; H3C8 (BioGRID) [PMID 36089195]; ITPKB (IntAct/BioGRID) [PMID 26496610]; KPNA1 (BioGRID) [PMID 33961781]; LRIF1 (BioGRID) [PMID 24981860]; MACROH2A1 (BioGRID) [PMID 28242625]; MAD2L1 (BioGRID) [PMID 33961781]; MIS12 (BioGRID) [PMID 24981860]; MOV10 (BioGRID) [PMID 22658674]; MYC (BioGRID) [PMID 29467282]; MYEF2 (IntAct/BioGRID) [PMID 26496610]; NCKAP1 (BioGRID) [PMID 35271311]; NFYC (IntAct/BioGRID) [PMID 20936779]; NSL1 (BioGRID) [PMID 24981860]; NXF1 (BioGRID) [PMID 22658674]; PIPSL (BioGRID) [PMID 33961781]; PMF1 (BioGRID) [PMID 24981860]; POGZ (BioGRID) [PMID 24981860]; PRNP (BioGRID) [PMID 36543142].
ADNP2 interacts with PRPS2 (BioGRID) [PMID 33961781]; SCAI (BioGRID) [PMID 24981860]; SHMT2 (BioGRID) [PMID 22658674]; SNRNP40 (BioGRID) [PMID 37689310]; SOX7 (IntAct) [PMID 35016035]; SRF (IntAct) [PMID 35016035]; VIRMA (BioGRID) [PMID 29507755]; YTHDC1 (BioGRID) [PMID 34048709]; ZMYM2 (BioGRID) [PMID 32891193]; ZNF292 (BioGRID) [PMID 24981860]; ZNF644 (BioGRID) [PMID 24981860, 33961781]; ZSWIM9 (BioGRID) [PMID 24981860].